Organism: Homo sapiens
Source: Harmonizome dataset MiRTarBase microRNA Targets
Set type: microRNA
Association: target gene-microRNA associations from low-throughput or high-throughput microRNA targeting studies
Measurement: association by data aggregation

Genes (237):
SPECC1L, EIF4A3, PSMB7, ST6GAL1, MDC1, GART, PRDX1, NFIC, NCDN, P4HB, MTRF1, LNPEP, TUT1, CANT1, AGFG1, FAM120A, CDC25A, NFE2L1, CIC, PPIAL4G, EIF3A, RHPN1, GMPS, AGPAT3, ATP6V1E1,
POLE3, ZNF488, ADGRL2, SRL, MED13L, GDF11, CDCA2, ZNF428, CLU, DBN1, NUP210, CD320, HNRNPM, HNRNPF, RHEB, MINK1, DAB2IP, PMAIP1, RPL28, HNRNPUL1, RPAP1, FADS2, SENP3, EIF1AX, WNK1,
VMA21, HMGA1, ANO3, PPIA, SETX, RPS12, RPL26, CACHD1, CIZ1, AP3D1, SET, RAB13, IER2, MEN1, EGLN3, BCL2L12, AGO1, BLTP2, RBBP4, AP3S1, CELF1, KRAS, SF3B2, PLSCR1, PABPC1,
DNMT3A, PPTC7, CNOT12, SEMA4G, ATP5F1A, CACNA2D3, ASF1B, ACSM2A, HIPK2, COL4A1, LIMS1, ACLY, SLC46A1, DDAH1, GPR55, HMGB1, BSN, TMEM203, RPS2, TACC3, BCS1L, NIN, XPO4, DHCR24, RPL31,
CES2, EXOC7, GFER, ARAP1, USP3, KMT2D, ATP2C1, AP1B1, TTLL12, MYO1C, PCDHGC5, H2AZ2, BRD1, TUBB, ZW10, KLHDC10, PHLDB1, NOL6, DIS3L, CCDC51, NEURL4, GINS1, CDK2AP1, KDM6B, IGHMBP2,
NBR1, PRCC, PRRC2A, GIPC1, ADAD2, H2AC18, PAK4, ZNF777, ARF5, KBTBD4, GREB1L, LMNB2, TUBGCP3, CUL3, RRS1, H1-2, RNF170, KHDRBS1, DPF1, OTUD4, PPFIA1, PKM, SHQ1, ITM2C, STRN4,
COG4, SRP9, HNRNPD, LMAN1, FKBP4, EDF1, UBTF, H2BC18, NAA16, PDPR, NDOR1, UBB, TTPAL, ARID1A, VTI1A, DALRD3, SRF, SNX17, NIPBL, OTULINL, PIK3R3, UBN1, UBXN6, SRRM2, PTGS1,
EDARADD, CABLES1, G3BP1, FBXO31, IRS4, PDCD6, FGF11, NDUFB3, METTL17, FAM3A, MED24, SETD1A, PTPRN, NUP98, TRAPPC10, PGK1, CYB561, BNIP5, HSPA1B, ST7L, PDE4A, ARHGEF7, SULT1A3, FNIP1, MRPL24,
GCN1, IP6K2, MAP7D1, COL27A1, WDR7, CEP152, TAPBP, RCC1, PTGFRN, RPS15, EIF3I, SUPT16H, FOXK2, ENO1, GNA13, SLC38A2, NOTCH4, HNRNPC, UBXN7, DDX17, TYMS, RNF187, ATP8B2, SENP1, MAST2,
ZC3H3, SVIL, TMEM109, TRIP12, RPL24, DAG1, ACOT7, GNAS, RPL7L1, ATXN2L, USP32, SUN1

Set: hsa-miR-18a-3p
Link: http://mirtarbase.mbc.nctu.edu.tw/php/detail.php?mirtid=MIRT000230
